prkag2
Homo sapiens, Harmonizome dataset GeneRIF Biological Term Annotations

protein kinase, AMP-activated, gamma 2 non-catalytic subunit. AMP-activated protein kinase (AMPK) is a heterotrimeric protein composed of a catalytic alpha subunit, a noncatalytic beta subunit, and a noncatalytic regulatory gamma subunit. Various forms of each of these subunits exist, encoded by different genes. AMPK is an important energy-sensing enzyme that monitors cellular energy status and functions by inactivating key enzymes involved in regulating de novo biosynthesis of fatty acid and cholesterol. This gene is a member of the AMPK gamma subunit family. Mutations in this gene have been associated with Wolff-Parkinson-White syndrome, familial hypertrophic cardiomyopathy, and glycogen storage disease of the heart. Alternate transcriptional splice variants, encoding different isoforms, have been characterized. [provided by RefSeq, Jan 2015] (NCBI Entrez Gene Database, 51422)

Set type: biological term
Association: gene-biological term associations from literature-supported statements describing functions of genes
Measurement: association by literature curation

Genes (5):
- LAMP2 (lysosome associated membrane protein 2)
- MYBPC3 (myosin binding protein C3)
- NKX2-5 (NK2 homeobox 5)
- PRKAA1 (protein kinase AMP-activated catalytic subunit alpha 1)
- PRKAG2 (protein kinase AMP-activated non-catalytic subunit gamma 2)
